Organism: Homo sapiens
Source: miEAA, GO Annotations indirect mature

microRNAs (43):
hsa-miR-498-5p hsa-miR-3689d hsa-miR-6866-3p hsa-miR-4787-5p hsa-miR-6086 hsa-miR-1470 hsa-miR-4287 hsa-miR-20a-3p hsa-miR-6745 hsa-miR-25-3p hsa-miR-6763-3p hsa-miR-660-3p hsa-miR-188-5p hsa-miR-455-3p hsa-miR-5193 hsa-miR-1224-3p hsa-miR-5587-3p hsa-miR-5088-3p hsa-miR-6499-3p hsa-miR-4667-3p hsa-miR-7113-3p hsa-miR-6851-5p hsa-miR-4772-3p hsa-miR-26b-5p hsa-miR-377-5p
hsa-miR-6880-5p hsa-miR-6800-3p hsa-miR-608 hsa-miR-4537 hsa-miR-6867-3p hsa-let-7e-5p hsa-miR-4707-5p hsa-miR-7110-5p hsa-miR-3692-3p hsa-miR-6516-5p hsa-miR-4651 hsa-miR-4685-3p hsa-miR-6842-5p hsa-miR-6752-5p hsa-miR-1247-5p hsa-miR-587 hsa-miR-7847-3p hsa-miR-363-5p

microRNA set: anandamide 8,9 epoxidase activity (GO:0062187)
